Organism: Homo sapiens
Source: DSigDB
Evidence: approved drug, ChEMBL activity

Targets (1):
- CYP3A4 (cytochrome P450 family 3 subfamily A member 4): Potency 15848.9 nM

Compound: irbesartan
